GO term: icosanoid biosynthetic process
Species: Mus musculus
Database: Gene Ontology annotations
Description: The chemical reactions and pathways resulting in the formation of icosanoids, any of a group of C20 polyunsaturated fatty acids.
Identifier: GO:0046456
Synonyms: eicosanoid biosynthesis; eicosanoid biosynthetic process; eoxin biosynthesis; eoxin synthesis; icosanoid anabolism; icosanoid biosynthesis
Parent terms: is a icosanoid metabolic process; is a carboxylic acid biosynthetic process
Child terms with annotated genes: leukotriene biosynthetic process (15); prostanoid biosynthetic process (22)
Aspect: biological process
Evidence codes: IBA biological aspect of ancestor; IMP mutant phenotype; ISO sequence orthology

Genes annotated directly (1):
- Pla2g4a (phospholipase A2, group IVA (cytosolic, calcium-dependent)): acts upstream of or within, IMP (occurs in fibroblast) PMID:17293613

Genes annotated directly: involved in, IBA (4):
- Cyp4a29 (cytochrome P450, family 4, subfamily a, polypeptide 29)
- Cyp4a12a (cytochrome P450, family 4, subfamily a, polypeptide 12a)
- Cyp4a14 (cytochrome P450, family 4, subfamily a, polypeptide 14)
- Cyp4a12b (cytochrome P450, family 4, subfamily a, polypeptide 12B)

Genes annotated directly: involved in, ISO (8):
- Cyp2c54 (cytochrome P450, family 2, subfamily c, polypeptide 54)
- Cyp2c65 (cytochrome P450, family 2, subfamily c, polypeptide 65)
- Cyp2c68 (cytochrome P450, family 2, subfamily c, polypeptide 68)
- Cyp2c67 (cytochrome P450, family 2, subfamily c, polypeptide 67)
- Cyp2c66 (cytochrome P450, family 2, subfamily c, polypeptide 66)
- Cyp2c69 (cytochrome P450, family 2, subfamily c, polypeptide 69)
- Cyp2c23 (cytochrome P450, family 2, subfamily c, polypeptide 23)
- Cyp2c40 (cytochrome P450, family 2, subfamily c, polypeptide 40)

Genes annotated directly: involved in, IBA; ISO (4):
- Cyp4a10 (cytochrome P450, family 4, subfamily a, polypeptide 10)
- Cyp4a30b (cytochrome P450, family 4, subfamily a, polypeptide 30b)
- Cyp4a31 (cytochrome P450, family 4, subfamily a, polypeptide 31)
- Cyp4a32 (cytochrome P450, family 4, subfamily a, polypeptide 32)

Further genes annotated to more specific terms (35):
- Sphk1 (sphingosine kinase 1)
- Ptgis (prostaglandin I2 (prostacyclin) synthase)
- Ggt5 (gamma-glutamyltransferase 5)
- Abcc1 (ATP-binding cassette, sub-family C member 1)
- Fcer1a (Fc receptor, IgE, high affinity I, alpha polypeptide)
- Tbxas1 (thromboxane A synthase 1, platelet)
- Ptgs2 (prostaglandin-endoperoxide synthase 2)
- Prxl2b (peroxiredoxin like 2B)
- Cd74 (CD74 antigen (invariant polypeptide of major histocompatibility complex, class II antigen-associated))
- Pnpla8 (patatin-like phospholipase domain containing 8)
- Hpgds (hematopoietic prostaglandin D synthase)
- Sigmar1 (sigma non-opioid intracellular receptor 1)
- Ptges3l (prostaglandin E synthase 3 like)
- Ighe (Immunoglobulin heavy constant epsilon)
- Mgst2 (microsomal glutathione S-transferase 2)
- Mgst3 (microsomal glutathione S-transferase 3)
- Pla2g4f (phospholipase A2, group IVF)
- Syk (spleen tyrosine kinase)
- Ptges3 (prostaglandin E synthase 3)
- Ptges (prostaglandin E synthase)
- Sco1 (SCO1 cytochrome c oxidase assembly protein)
- Camp (cathelicidin antimicrobial peptide)
- Pla2g10 (phospholipase A2, group X)
- Ptges2 (prostaglandin E synthase 2)
- Cthrc1 (collagen triple helix repeat containing 1)
- Mif (macrophage migration inhibitory factor (glycosylation-inhibiting factor))
- Alox5 (arachidonate 5-lipoxygenase)
- Daglb (diacylglycerol lipase, beta)
- Alox5ap (arachidonate 5-lipoxygenase activating protein)
- Pla2g5 (phospholipase A2, group V)
- Prg3 (proteoglycan 3)
- Ptgds (prostaglandin D2 synthase (brain))
- Lta4h (leukotriene A4 hydrolase)
- Ltc4s (leukotriene C4 synthase)
- Ptgs1 (prostaglandin-endoperoxide synthase 1)
